Organism: Mus musculus
Source: miEAA, GO Annotations indirect mature

microRNAs (68):
mmu-miR-124-3p, mmu-miR-1264-3p, mmu-miR-129-1-3p, mmu-miR-129-2-3p, mmu-miR-129-5p, mmu-miR-136-5p, mmu-miR-146a-5p, mmu-miR-146b-5p, mmu-miR-149-5p, mmu-miR-17-5p, mmu-miR-181a-5p, mmu-miR-1892, mmu-miR-1896, mmu-miR-1903, mmu-miR-1938, mmu-miR-1949, mmu-miR-19b-3p, mmu-miR-2136, mmu-miR-28b, mmu-miR-28c, mmu-miR-297b-3p, mmu-miR-301b-3p, mmu-miR-3064-5p, mmu-miR-3082-5p, mmu-miR-3085-3p,
mmu-miR-3095-3p, mmu-miR-30e-5p, mmu-miR-3102-3p, mmu-miR-3110-3p, mmu-miR-324-3p, mmu-miR-329-3p, mmu-miR-340-5p, mmu-miR-342-3p, mmu-miR-344d-3p, mmu-miR-344e-3p, mmu-miR-3470a, mmu-miR-3473c, mmu-miR-34b-5p, mmu-miR-362-3p, mmu-miR-377-3p, mmu-miR-410-3p, mmu-miR-425-5p, mmu-miR-450b-5p, mmu-miR-466a-3p, mmu-miR-466d-3p, mmu-miR-466e-3p, mmu-miR-466f-3p, mmu-miR-466i-3p, mmu-miR-466l-3p, mmu-miR-466m-3p,
mmu-miR-466n-3p, mmu-miR-466o-3p, mmu-miR-466q, mmu-miR-467f, mmu-miR-467g, mmu-miR-488-5p, mmu-miR-489-3p, mmu-miR-509-5p, mmu-miR-511-3p, mmu-miR-5133, mmu-miR-669c-3p, mmu-miR-669m-3p, mmu-miR-692, mmu-miR-694, mmu-miR-707, mmu-miR-760-5p, mmu-miR-7b-5p, mmu-miR-878-3p

microRNA set: L-amino acid transmembrane transporter activity (GO:0015179)
